Organism: Homo sapiens
Source: Harmonizome dataset GeneSigDB Published Gene Signatures
Set type: PubMedID
Association: gene-PubMedID associations by PubMedID of publication reporting gene signature
Measurement: association by data aggregation

Genes (113):
ADAM9, AIDA, ANKHD1-EIF4EBP3, AP1AR, APBB3, APPBP2, ASAH2, ATF2, ATRX, B4GALNT4, BBOF1, BMI1, BRICD5, BZW1, CAPRIN1, CAV2, CDADC1, CDH4, CDKL5, CEP68, CFLAR, CHGB, CHMP3, CITED4, CLDN12,
CPNE8, CTAGE1, CTAGE4, CTAGE8, CTNND1, DDX60L, DENND5B, EGFR, EGR1, FARP2, FRMD6, GJA1, GMCL1, GNA13, GORASP2, GPHRB, H1-5, HSD17B12, IFNAR2, IL1A, JAK1, LMAN1, LMNB1, MAP4K5, MED12,
MET, MIA2, MMS22L, MON2, MPHOSPH8, MSC, MSI2, MTMR6, NCOA7, NDFIP2, NDUFAF4, OCRL, PCYOX1, PDLIM5, PHLDA1, PIF1, PLAA, PLEKHA3, PML, PPP1CB, PPP1R2, PRDM1, PRR3, PSMD5, PTCH1,
PTGES3, PTPN4, RAB5A, RHOT1, RND2, ROCK1, RRN3, SAFB, SERINC2, SERP1, SFXN4, SLC16A6, SLC25A21, SLC37A3, SLC6A15, SLC9A6, SLFNL1, TADA2A, TAF9B, TMED2, TMEM123, TP53, TRIM23, TRMT11, TTC7B,
TWF1, UPP1, USP10, VCPIP1, VPS13B, WDR82, YES1, ZC3H13, ZCCHC2, ZDHHC13, ZNF146, ZNF19, ZNF507

Set: 19749798-TableS2
Study: PMID:19749798
Link: http://genesigdb.org/genesigdb/signaturedetail.jsp?signatureId=19749798-TableS2
